Organism: Drosophila melanogaster
Source: Alliance of Genome Resources disease annotations
Evidence codes: IEA electronic annotation

Associated genes (5):
- CG33177 (uncharacterized protein): marker via orthology, IEA based on PTGES (Hsa)
- CG33178 (uncharacterized protein): marker via orthology, IEA based on PTGES (Hsa)
- CycD (Cyclin D): marker via orthology, IEA based on CCND1 (Hsa)
- Mgstl (Microsomal glutathione S-transferase-like): marker via orthology, IEA based on PTGES (Hsa)
- Top2 (Topoisomerase 2): marker via orthology, IEA based on TOP2A (Hsa)

Disease: penile benign neoplasm
Identifier: DOID:11624
Parent terms: is a male reproductive organ benign neoplasm; is a Penile Neoplasms
